Factor: chd-3 (Chromodomain-helicase-DNA-binding protein 3 homolog)
Organism: Caenorhabditis elegans
Source: ChIP-Atlas target genes
Method: ChIP-seq peaks within 1 kb of the transcription start site, averaged over public experiments; at most 1,000 genes are listed

Genes ranked by mean peak score (1000):
frm-5.2, unc-82, F39E9.14, C55C3.8, Y41E3.13, srh-246, nssp-50, C53C11.4, Y51B9A.5, ZK1053.2, C26H9A.3, Y54B9A.1, Y62E10A.3, Y57G11C.8, ugt-24, C49A9.6, Y57G11C.1130, clec-9, K08D8.6, K08D8.1, trf-2, Y71A12B.12, snf-7, pck-2, Y62H9A.7,
K08E7.8, Y80D4G.2, snt-5, sre-47, srt-28, C24B9.3, Y8A9A.2, Y105C5A.15, asp-19, vamp-8, T13G4.4, Y1A5A.1, C36E8.6, fbxa-75, Y23H5B.3, str-52, srbc-20, rgs-8.2, rgs-8.1, M162.15, C04B4.6, nhr-141, egas-1, klp-6, ZC262.7,
clec-175, B0284.3, clec-223, vab-10, smf-3, pals-13, irld-1, clc-23, fmo-2, rpa-2, Y61B8B.3, set-25, Y26D4A.21, C17H1.2, che-14, Y81B9A.2, K08F11.1, algn-7, Y53F4B.26, gln-1, mec-6, F15D3.5, oac-12, mus-101, F37D6.3,
phip-1, cids-2, F13H8.2, vps-39, xbx-4, K07C5.13, C23H5.8, srv-21, sdz-19, T22C1.11, Y43F4A.4, his-24, W02D3.4, W02D3.13, unc-85, Y20F4.8, F09E5.8, eri-7, eri-6, ZC204.13, cdc-73, ubc-6, aka-1, Y40C7B.4, F38C2.1,
Y53G8AM.2, lsm-6, srsx-6, F20D12.12, spat-3, duo-3, Y105C5A.10, wee-1.3, spd-5, npp-6, Y53C12A.6, Y53C12A.11, Y53F4B.7, elpc-4, C26B2.7, mcm-3AP, Y20F4.4, xpf-1, tars-1, kel-1, bath-20, czw-1, C35B1.5, F13H8.8, F44E7.4,
F23B12.4, cacn-1, sre-13, enu-3.5, cec-7, atgp-2, trd-1, his-37, C50F4.6, usp-48, F30A10.9, sto-4, B0511.11, wrb-1, snpn-1, clec-104, Y50D4A.6, ciao-1, elk-2, mdt-8, Y62F5A.12, srx-125, sptf-3, rps-24, Y48G10A.2,
fbxa-221, fog-1, npp-18, ints-8, cnb-1, F55C10.5, F52E10.4, srp-7, eel-1, lin-46, R186.8, R186.3, mvk-1, mzt-1, enu-3.3, B0238.9, ZK973.11, ZK973.1, vps-25, F10G7.5, ZK1248.17, Y73F8A.14, H41C03.3, set-16, nhr-76,
drr-2, cpt-2, W01C8.5, C08F8.9, lmp-1, ruvb-1, dpy-27, C09E7.7, mog-4, rme-1, madf-9, F28H1.5, pod-2, gln-3, W09B6.4, rab-14, nipi-3, F21H12.3, dpy-22, nurf-1, srz-32, epg-9, T12B3.3, frm-7, W04A8.6,
F55C5.17, Y40C5A.4, gei-13, Y47H10A.4, M01H9.3, C06B3.6, mmab-1, etfr-1, ttll-4, cdk-14, set-21, rpl-7A, T25D1.3, josd-1, unc-84, Y57G11C.5, srz-97, clec-57, gla-3, dhs-3, M70.1, fat-1, tbc-9, seld-1, nmat-2,
arrd-24, K07C5.3, F35C11.4, F35C11.2, AH10.2, C55A6.10, C55A6.1, hsp-60, Y22D7AL.10, let-70, klc-1, atg-7, T08D2.6, sri-40, sars-2, his-65, his-57, his-48, his-47, B0205.9, rps-28, Y41D4B.4, pgk-1, hcp-4, M163.1,
Y51A2D.21, smg-8, K04B12.2, cah-1, F13C5.2, srw-82, srg-16, him-6, R12A1.3, F46F11.7, F16G10.9, imb-3, fbxa-215, Y50D4C.5, T12G3.6, zip-11, syd-2, lin-42, ZK1290.5, nhr-68, H12C20.7, ogdh-1, vdac-1, T04B8.1, R05G6.5,
rpt-6, oaz-1, his-72, kel-3, his-9, his-26, his-25, his-14, his-13, his-10, ZK673.2, C05C10.2, ltah-1.2, usp-4, fbp-1, crml-1, coel-1, srh-269, pxd-1, cpl-1, xpo-1, uvs-1, unc-112, egl-4, egl-30,
cec-1, C53H9.4, sma-2, wdr-54, spc-1, pqn-39, plrg-1, grk-1, fubl-3, his-66, his-58, cts-1, Y105C5A.1272, Y105C5A.1268, pqe-1, F38B7.3, F38B7.17, cyp-31A2, F46A8.8, F46A8.7, D2062.1, siah-1, ife-3, F26E4.7, B0348.10,
let-607, tag-30, pde-6, par-5, let-92, klc-2, his-68, his-67, his-62, his-61, fld-1, ech-2, dnj-29, col-72, alg-5, Y95B8A.6, ndua-2, M117.3, C24H10.2, selt-1.1, cbp-1, cebp-1, T16G1.9, T16G1.18, skr-1,
ppm-1.A, let-60, eat-16, rpl-35, fbxa-24, gsox-1, gtap-2, ZK632.4, unc-60, srx-93, fbxb-71, T05E7.4, F53E2.2, nlp-4, cpd-1, blmp-1, Y73F8A.15, F59C6.18, F59A3.7, ntl-2.1, mig-38, lit-1, acs-2, F40F11.3, B0286.1,
K12H6.12, mtm-3, eif-2Bgamma, rpm-1, pqn-87, pfn-2, eat-6, tasp-1, szy-2, rnf-113, K01G5.10, tbb-2, sym-4, srm-3, madd-3, hpo-11, ears-2, din-1, atg-2, amph-1, Y18D10A.4, uncp-18, unc-43, F35C8.5, osgn-1,
zfh-2, supr-1, nsun-2, nhr-87, nhr-146, metr-1, enu-3.1, dnj-28, Y41D4B.6, cpg-24, smrd-1, C50A2.3, ndua-5, unc-33, tram-1, ppm-2, C24F3.2, C06A6.2, vps-51, unc-115, nhr-212, mrp-5, lsy-2, lin-35, hil-3,
gar-2, F47D12.9, F46H5.2, ulp-4, tctn-1, smi-1, cyc-2.1, rab-10, lbp-9, fahd-1, acs-1, ZK688.5, tig-2, met-1, lin-66, hsp-3, aha-1, C43E11.12, C25A1.15, C15H9.5, peb-1, mai-2, lmn-1, dgk-2, dao-4,
ZC373.5, R119.5, F18H3.1, B0546.4, zip-1, ubxn-3, K04F10.7, tbx-43, snpc-3.4, lin-13, kin-29, csp-2, cpsf-1, acly-2, Y61A9LA.7, Y46H3A.5, Y46H3A.4, C35B8.3, tag-52, srh-70, serp-1.1, lin-40, let-526, ceh-99, K01A2.10,
wts-1, twf-2, nhr-35, cey-1, T20F10.2, F22D3.4, vps-32.1, unc-23, rpl-12, psd-1, lin-54, icd-1, gsy-1, Y54F10BM.9, C56C10.7, dnj-5, cpi-2, T26A8.4, pdtf-1, rpms-1, nhr-64, hrg-1, acs-13, Y39E4B.6, tub-2,
myrf-2, mdt-26, fzr-1, acy-1, Y71G12A.5, T28B8.1, R12E2.11, sca-1, ric-3, ift-43, gpb-1, fut-3, daf-19, casc-3, R08C7.11, F44E5.17, F13E6.1, R13A5.7, srh-2, nhr-117, hlh-11, F57G12.1, F54H12.10, C29E4.11, unc-16,
tric-1B.1, sys-1, srh-171, pek-1, pccb-1, nhr-133, mth-2, hrpr-1, got-2.2, ept-1, crh-1, col-95, K09H11.11, rabr-1, F56C9.10, F40B5.2, imp-2, enpl-1, dsh-1, dpy-23, F46H5.7, F09C8.2, Y54G2A.7, C02D5.4, zip-2,
unc-116, tba-2, tag-340, nhl-2, maph-1.1, gei-8, bet-2, C47B2.2, sms-2, otub-2, frm-10, vwa-8, smk-1, sld-2, nhx-2, nac-3, larp-5, fip-4, atf-6, R04E5.8, F11C1.1, unc-14, lron-7, K06A4.10, F16B12.4,
zip-9, smp-2, row-1, ogt-1, ins-13, gap-3, dod-6, cnk-1, W07G1.1, F17C11.26, C30F12.2, scpl-3, rpn-6.1, nhr-105, dyci-1, drap-1, ZK632.11, ZK632.10, F57B9.1, tmem-208, sucl-1, ran-4, rab-6.1, pud-2.2, pud-1.2,
pud-1.1, nphp-2, mif-4, lgg-1, ipla-6, grl-20, cpz-1, ain-2, tmem-132, Y66H1A.5, Y105E8A.21, M04F3.4, F53H4.6, F32H5.3, F32H5.1, F21C3.6, F10E9.3, ttc-39B, C32D5.14, nhr-32, mlk-1, lst-4, ccar-1, R05D3.6, F22F7.7,
ztf-9, nhl-3, hrpf-1, gpc-2, fshr-1, cyp-43A1, chd-3, act-4, Y73B6BL.12, T02E1.2, C37C3.9, C37C3.2, C37C3.18, ric-7, nmy-2, bet-1, C25H3.10, C25H3.1, unc-37, tbcd-1, pigm-1, phf-34, nnt-1, nduf-2.2, lgl-1,
ipla-3, glp-4, fah-1, dlc-1, chd-7, ZC13.1, Y39B6A.5, Y11D7A.7, Y105C5A.1, pole-3, K09C4.1, F28C10.3, C46C2.2, B0491.6, pab-2, mnk-1, lin-49, lin-23, idh-2, hmg-1.2, epn-1, aco-1, T28C6.8, C34F6.7, C34F6.5,
ubql-1, pqn-59, pdi-3, myrf-1, hlh-30, gstk-1, cls-2, ZK1307.1, R107.5, pir-2, utx-1, slc-25A37, metl-1, malt-1, lin-59, ceh-38, ngat-1, F48F7.5, zig-12, thoc-7, pqn-42, miz-1, idh-1, gsa-1, epg-7,
Y71A12C.2, T09F3.2, M02D8.5, C33A11.2, ztf-13, tag-325, tag-294, swt-6, swsn-7, srsx-7, pdi-1, daf-1, cye-1, ampd-1, adm-2, ZC443.3, ZC443.2, Y66D12A.8, Y52B11A.8, W07G4.2, W04G5.8, W04G5.16, M176.4, M176.16, K02H11.9,
C14B1.2, C09G9.1, ttr-23, swsn-1, srh-282, srg-32, sma-10, sly-1, sip-1, sec-61.A, rps-18, rbpl-1, nhr-27, nhr-193, madf-8, klp-13, gsr-1, dnj-11, Y53G8AM.8, Y37F4.1, T24B8.3, pkhm-2, F59F4.3, F38A5.2, F17C11.4,
F13C5.1, try-10, rga-1, panl-3, arl-5, aars-1, rml-1, F58D5.5, F15B9.10, vha-12, rpl-10a, rfs-1, fbxl-1, aak-2, Y71F9AL.9, wdr-23, unc-11, rfth-1, eef-1A.2, dsb-1, ZK180.8, nssp-40, Y73B6BL.270, Y106G6E.8, W06H8.6,
R02F2.1, saeg-2, nhr-137, abhd-5.2, Y43F8C.3, E01G4.3, C34B4.2, C31H5.4, C25H3.3, C25H3.14, snrp-40.1, sas-5, piit-1, lgg-2, atf-4, gid-7, T04C10.11, K12H6.6, K10C3.4, F08G12.3, ttyh-1, rsf-1, rab-5, mbk-1, kin-18,
cpt-3, Y111B2A.12, gldi-2, F54F2.6, unc-32, ubc-12, ttx-7, rrsr-1, rps-15, rbm-3.2, rbm-3.1, nhr-132, mig-10, lin-9, lec-1, eef-1B.1, duxl-1, crn-4, atfs-1, ani-1, aco-2, ZC204.14, Y73B6BL.31, Y38C1AA.1, R05D7.2,
ccep-135, F43G6.8, F36A2.9, C14C6.5, mgrn-1, sur-6, sra-12, mca-3, fbxb-69, cdk-7, bbs-5, T03F1.6, F54B11.5, hsp-16.21, hsp-16.20, F08G2.8, B0261.6, vha-13, rme-4, fat-2, ekl-5, cept-2, cblc-1, ZK546.2, ZK546.19,
K11D2.4, F47B8.3, F09A5.3, tmyb-1, zip-5, xbp-1, mes-4, dsl-6, ccdc-47, calu-1, tag-77, snu-23, pud-2.1, paqr-1, mes-6, lin-28, crt-1, cks-1, meic-1, C09G4.4, unc-108, svop-1, mob-3, jhdm-1, aqp-1,
F19C6.2, F16F9.1, F02E9.7, unc-73, tmed-10, taf-5, str-7, smn-1, nhr-58, nhr-256, klp-16, jun-1, ife-4, egg-5, cth-1, aakg-5, ZC395.5, Y43F8B.20, gid-2, K02F3.2, rfgp-1, F53C3.6, F30F8.5, F02E9.5, gclm-1,
C16D2.1, C06B8.7, par-6, npp-20, hxk-3, catp-1, ZK1320.9, M60.6, tre-1, suca-1, nhr-57, math-46, ippk-1, gei-4, fum-1, dad-1, Y51A2D.13, Y41D4A.3, C18B2.4, mep-1, his-60, his-59, ahcy-1, F44E7.5, viln-1,
sru-9, sre-44, slrp-1, pyp-1, pfkb-1.2, nrfl-1, npr-23, let-502, lec-2, gmeb-1, gei-1, fic-1, dbt-1, atx-2, K05B2.2, F57G4.10, F56H6.2, tex-2, F53A9.6, F26F12.3, F23C8.7, ecps-1, pkn-1, guk-1, csnk-1,
btbd-10, bed-2, ZC506.1, T25G3.1, T02G5.7, ubr-5, tag-115, sws-1, sptf-2, sgk-1, rtfo-1, rsu-1, rnf-121, pygl-1, nhr-119, mrps-35, istr-1, iff-2, erp-44.1, cpi-1, cerk-1, bre-4, acl-13, Y97E10AR.1, Y73E7A.1,
R05D7.1, K09G1.1, F55C7.2, F54C9.14, F29D10.1, C28G1.10, C16C10.4, vav-1, mdh-2, allo-1, aakb-2, Y47D3A.14, trap-3, sec-61.B, sams-1, nrde-2, fbxb-72, atad-3, F46C5.1, F17H10.1, mstr-1, ZK550.6, K02A6.3, F26D10.13, rpl-11.1
